pantothenate biosynthetic process
Candida tropicalis MYA-3404, Gene Ontology annotations

The chemical reactions and pathways resulting in the formation of pantothenate, the anion of pantothenic acid. It is a B complex vitamin that is a constituent of coenzyme A and is distributed ubiquitously in foods.

Identifier: GO:0015940
Synonyms: pantothenate anabolism; pantothenate biosynthesis; pantothenate formation; pantothenate synthesis; vitamin B5 biosynthesis; vitamin B5 biosynthetic process
Parent terms: is a pantothenate metabolic process; is a water-soluble vitamin biosynthetic process; is a modified amino acid biosynthetic process; is a monocarboxylic acid biosynthetic process
Aspect: biological process
Evidence codes: IEA electronic annotation

Genes annotated directly: acts upstream of or within, IEA (4):
CTRG_04278, CTRG_04309, CTRG_06122, PAN6
